Organism: Mus musculus
Source: miEAA, miRWalk GO mature

microRNAs (11):
mmu-miR-124-3p mmu-miR-125b-5p mmu-miR-134-5p mmu-miR-146a-5p mmu-miR-155-5p mmu-miR-19b-3p mmu-miR-21a-5p mmu-miR-298-5p mmu-miR-30e-5p mmu-miR-351-5p mmu-mir-483

microRNA set: GO0005164 tumor necrosis factor receptor binding
